Organism: Danio rerio
Source: Alliance of Genome Resources curated wild-type expression
Aspect: zebrafish anatomy

Genes expressed here (4):
- elna (elastin a): (Adult, immunohistochemistry) PMID:17112714
- iqgap1 (IQ motif containing GTPase activating protein 1): (Larval:Day 5, RNA in situ) PMID:26286209
- notch1b (notch receptor 1b): (Larval:Protruding-mouth, RNA in situ) PMID:17685488
- twist1b (twist family bHLH transcription factor 1b): (Larval:Protruding-mouth, RNA in situ) PMID:19565261

Further genes annotated to more specific terms (11):
- bmp4 (bone morphogenetic protein 4)
- hcn4 (hyperpolarization activated cyclic nucleotide gated potassium channel 4)
- isl1a (ISL LIM homeobox 1a)
- klf2a (KLF transcription factor 2a)
- mir23a-1 (microRNA 23a-1)
- myl7 (myosin, light chain 7, regulatory)
- sgo1 (shugoshin 1)
- tbx2b (T-box transcription factor 2b)
- vcana (versican a)
- wnt2bb (wingless-type MMTV integration site family, member 2Bb)
- wnt9b (wingless-type MMTV integration site family, member 9B)

Structure: heart valve
Multi-tissue structure composed of leaflets that separate parts of the heart, preventing blood backflow.
Identifier: ZFA:0005065
Synonyms: heart valves
Parent terms: is a anatomical entity; is a multi-tissue structure; part of heart
Child terms with annotated genes: sinoatrial valve (5); atrioventricular valve (8)
